NKIRAS2
Homo sapiens, Harmonizome dataset Pathway Commons Protein-Protein Interactions

NFKB inhibitor interacting Ras-like 2.  (NCBI Entrez Gene Database, 28511)

Link: http://www.ncbi.nlm.nih.gov/gene/28511
Set type: interacting protein
Association: protein-protein associations from low-throughput or high-throughput protein-protein interaction data
Measurement: association by data aggregation

Genes (471):
YKT6, RAB18, SNX13, TAOK3, RAB8A, GOLGA7, CTSA, WDFY1, GADD45GIP1, JAK1, VPS28, PLEKHA1, NRAS, OSBPL3, ARHGAP17, ARFGEF2, IST1, ARL8B, EHD4, LANCL1, MAP2K2, STX7, RRAS, AP2A2, HOOK2,
STX3, COPB2, NF2, PRKDC, EXOC6, TAP2, STK38, EXOC1, DIAPH1, SPC25, MAP2K3, NAPA, SMN2, SH3GLB1, SNX9, PRKAR2A, RHOG, SEC31A, RUFY1, ARHGAP8, SH2D3A, SEC61A1, SMAD2, TTI1, SH3GLB2,
AP3B1, TLN1, ARHGEF26, RPS6KA1, STAT5B, MAD2L1, STARD7, VPS39, SYNJ2BP, SNX14, BLOC1S4, PACSIN2, NFKBIB, ATP6V1C2, ABR, MAPKAPK2, SEPTIN7, DYNC1LI1, RALA, SNX15, MAPK1, MVP, MAPK8, AP3S1, RHEB,
PAX6, SNX3, VAMP3, NUDC, HTT, LAMTOR3, OSBP, DOP1B, PCTP, SEL1L, PTK2B, SGK3, RPS6KA4, RALB, SEC22B, STX5, SFT2D2, CDC42BPG, SACM1L, SCAMP4, CLTA, VPS11, XPOT, ARHGEF1, PDCD4,
NSF, PDS5B, APPL2, ARF6, BNIP1, ARFGEF1, XPO4, PDS5A, UNC93B1, DYNLRB1, PRKAB1, TAP1, TGFBRAP1, XPO7, SCAMP3, SNX8, DGKQ, RHOA, ARHGEF2, RIN1, CDK11A, LSG1, VPS52, VPS37B, AP3D1,
PITPNM1, VPS18, HOOK1, ROCK1, ATG3, CDK5, STEAP3, NAPG, SCFD2, KNTC1, TTC19, VASP, USO1, VPS16, SEPTIN2, AP3M1, ARL5A, STAT1, FLII, MAPK14, CDC42, GTPBP1, BLOC1S1, BLOC1S2, NF1,
HAUS1, SNX27, MON2, SYK, BCAP31, SNF8, CUX1, KLC1, OSBPL8, EPB41L2, USP9X, FGD3, VPS45, PRKAG1, ARHGAP1, FGD4, TRAPPC5, RAB2A, RAB20, KHDRBS1, SCYL1, PTPN1, RAB35, ATP6V1H, EXOC4,
STX4, PDZD8, TRIM28, VAPB, RAB3GAP2, SNTB2, EXPH5, HLA-B, CIB1, ELMO3, MOB1B, DNM1L, WDFY3, LYN, STX12, ERBIN, GSK3B, TBC1D1, CHEK1, ANXA6, EPB41L5, RSU1, NAAA, SEPTIN11, VRK1,
EHD1, GAPVD1, PMF1, CDK1, MAP1S, TBC1D9B, EXOC2, PITPNA, BIN1, HAUS3, SDF4, VPS33A, NIBAN2, KLC2, TUBGCP2, CASK, CAB39, PLEK2, TAOK1, SNX4, YIF1A, CLPB, REPS1, LRBA, SMC3,
TBC1D17, UBC, SLC30A9, CKAP5, ZW10, NCSTN, MCM2, TBC1D10B, RHOF, RAB1B, PGAM5, COPZ1, RAC1, SNX17, RRAS2, CLN5, COPB1, GNA11, MAP2K4, RANGAP1, PPP2R1B, VTA1, KIF5B, EXOC8, STXBP2,
TRAPPC3, SIGMAR1, TSC1, ARL6IP1, HIP1, PCYOX1, STAM, ARL15, RAB7A, ANKFY1, KLC4, NEDD1, TXLNA, EXOC3, PTPN6, CPLX1, SEPTIN10, RIC8A, HAX1, EXOC7, SNX12, RPS6KA3, AP2M1, AP2A1, MYO6,
CDIPT, WASHC4, CHMP6, DOCK5, RHOT2, PPP2R2A, PLIN3, AP2B1, RANBP1, PLA2G4A, LIN7C, ECSIT, COG4, ABI1, ACAP2, PICK1, GOSR2, LAMP2, MYOF, STX18, SNX2, COG3, DYNC1LI2, VPS36, ATR,
PPT1, GOLPH3, DUSP3, MTOR, RMND1, HIP1R, FERMT1, PPM1B, PSAP, NEK9, TBC1D15, DTNBP1, RAB13, DYNLL1, STXBP3, GALC, ATP6V1B2, PRKAA1, TELO2, IRF9, PTPN9, CHP1, PHLDA3, ZWILCH, STX17,
BAIAP2, SNAP23, VPS26A, OXSR1, DYNC1I2, HGS, CDC42BPB, SH3GL2, CDC42SE2, EPHB2, ATP6V1D, GNAQ, PIK3R1, STAT6, LEMD3, ATP6V1A, PTP4A1, DOCK1, PSEN1, RAB25, SH3BP1, NCAPG, ERGIC1, PHLDA2, RB1,
TSG101, GOLIM4, COG5, COPE, ANXA9, USE1, CALR, SELENBP1, ATP6V1E1, RAP2B, WLS, CLASP2, GM2A, AP1S1, PIK3R4, VPS25, ARCN1, SEPTIN9, RAB9A, GOSR1, RAB43, ARHGAP18, SNAPIN, STAT5A, CDC23,
DCTN2, EXOC5, ANAPC7, ARAP3, ERGIC2, SNX7, FNBP1L, CSNK1D, SCAMP2, ERBB3, SHD, LAMP1, OSBPL11, RAP1A, GBA1, SCARB2, STK39, MAPK3, NAGLU, ILK, GBF1, ADRM1, SNX5, FIG4, WASHC5,
WASH2P, AGK, RBX1, TJP2, TNFAIP8, KIF11, ARHGEF10L, SCAMP1, VPS29, ITPK1, PLEKHF2, SKP1, RAB5B, PPP1CA, TMED1, ARAF, NEK6, CSNK2A2, RAB21, ARL2, GRTP1, RAB5A, VPS35, ATP6V0C, MOSPD2,
GDI2, SMC1A, MAPK13, CLCN7, NEU1, GOLT1B, TK1, RAP1GDS1, TRAPPC4, SNX6, ERLIN2, SMAD4, SNAP29, RHOT1, GOLPH3L, GOPC, TM9SF1, SNX1, NFKBIA, TNK1, RAB1A, VAC14, RABL2A, SEPTIN8, ARFRP1,
SEC61G, ACSF2, SMC4, ZFPL1, TAGLN2, GPRC5A, VPS51, EGFR, MVB12A, STAT3, SEC61B, CISD2, PTK2, CALM1, RPS6KA5, VPS33B, RINT1, TBC1D4, VAPA, URGCP, STOML2
